phagophore assembly site
Arabidopsis thaliana, Gene Ontology annotations

Punctate structures proximal to the endoplasmic reticulum which are the sites where the Atg machinery assembles upon autophagy induction.

Identifier: GO:0000407
Synonyms: PAS
Parent terms: is a cellular anatomical structure; part of cytoplasm
Child terms with annotated genes: phagophore assembly site membrane (15)
Aspect: cellular component
Evidence codes: IBA biological aspect of ancestor; IDA direct assay

Genes annotated directly (1):
- ATG6 (AUTOPHAGY 6): is active in, IBA | located in, IDA PMID:17259285

Genes annotated directly: is active in, IBA (14):
ATG18G, APG7, G18F, AT3G61960, ATG2, ATG13, AT1G49180, ATG3, APG9, ATG10, VPS34, AT3G18770, AT5G66930, ATG18H

Further genes annotated to more specific terms (10):
ATG18B, AT3G43230, APG5, AtATG18a, G18E, AT4G30790, APG12B, ATG18C, ATG12A, ATG18D
